# GO0060279 positive regulation of ovulation

Organism: Mus musculus
Source: miEAA, miRWalk GO mature

microRNAs (6):
- mmu-miR-19b-3p
- mmu-miR-301b-3p
- mmu-miR-30a-5p
- mmu-miR-340-5p
- mmu-miR-503-5p
- mmu-miR-9-5p
